Gene set: pancreas adenocarcinoma
Species: Homo sapiens
Database: Harmonizome dataset DISEASES Text-mining Gene-Disease Association Evidence Scores
Description: A pancreatic carcinoma that derives_from epithelial cells of glandular origin. (Human Disease Ontology, DOID_4074)
Set type: disease
Association: gene-disease associations from automated text-mining of biomedical literature
Measurement: association by text-mining

Genes (667):
KRAS, NRAS, HRAS, SMAD4, TP53, MSLN, SLC29A1, MUC4, S100P, MUC1, CDKN2A, CDH1, EGFR, AKT1, MIR21, CEACAM6, BHLHA15, PSCA, BRCA2, GLI1, PROM1, SFN, MUC2, EML1, CD44,
MIR217, L1CAM, SHH, MUC5B, PRSS1, NUPR1, CLDN18, ERBB2, PARPBP, ZEB1, PTF1A, CD24, FSCN3, REG3A, SST, FSCN1, SRC, NOTCH1, NES, PTGS2, FSCN2, SLC28A1, RECQL, MUC16, MUC6,
TGFB1, CCND1, RRM2, MTOR, BIRC5, IGF1R, SPARC, CTSE, SMO, HMGA1, TTLL4, SLC44A4, MMP7, KRT7, CDX2, S100PBP, ERICH1, ZC3H7A, QSOX1, MIR10B, DCK, CCK, GAST, MMP9, S100A6,
AGR2, VEGFA, RGL3, RREB1, NSD3, SLC35F6, DCLK1, RAD54L, HDAC1, STAT3, GIPC1, CHGA, LUM, CLDN4, MMP2, PLAU, S100A4, PRSS3, LGALS9C, NKRF, PALB2, FN1, CDKN1A, EZH2, SMAD2,
SPINK1, YPEL1, RRM1, KRT20, PMS2P3, YTHDC2, NTS, TFPI2, ALB, ZHX2, TRIM29, AKT2, LSM1, NRP1, TNFSF10, MDM2, HDAC9, CCKBR, ANKRD22, LGALS1, SMAGP, BEND4, SEL1L, DYRK1B, ZG16B,
ATM, FGFBP1, S100A2, SMUG1, EZR, RALB, CSK, MET, RNF43, SPP1, ADAM9, TRPM8, ACTR1A, INS, CDH2, PROK1, GLI2, REG4, PTEN, SOX9, VPS50, CTDSP1, NR5A2, TAX1BP3, NKX6-2,
STK11, LOX, KRT19, GGT2P, CASP3, RNF13, BAX, OLFM4, TGFBR2, VGLL4, MMP14, ELAVL1, LCN2, SMAD7, BNIP3, LAS1L, BRSK2, SDCBP2, CLDN7, CCKAR, BRCA1, GNAS, EPCAM, MIR221, COPS5,
CDA, CCN2, RIOK3, REG1B, USP9X, RGL2, MIR211, VEGFC, NOX4, SLC39A4, NOP14, TOM1L1, SSTR2, IGF1, TRPM7, MAML3, HPSE, PCNA, TBX4, ANXA8, EPHA2, FOXP3, CDC25B, CXCL12, CD151,
RTRAF, PALLD, DEFB129, ARMC3, NPDC1, TSPAN8, SNED1, SYP, TGM2, PNLIPRP1, DPYD, XIAP, SMAD6, IER5, MIR212, CXCL8, MIR100, ZNF135, ZEB2, HOXB7, ACTR1B, GRP, TUSC3, MEN1, CD34,
LHX2, CTNND1, DNAJB11, TNFRSF10B, PLK1, GCG, EPHB2, GGT1, NLRP2, NLRP11, PSMD11, PRG1, MAP4K4, TERT, IGFBP3, CA2, CLDN5, RAC1, FGFR2, CX3CR1, PLEC, ABCG2, IER3, GPR161, MIR210,
CDKN1B, BMI1, SKP2, FGF1, LDB1, AFP, CLIC3, PEX6, ANXA2, CTNNB1, CDC42BPA, TP53INP1, MLH1, PSMA3, PLPP5, LGALS3, SERPINB5, HMGA2, SBF2, EIF2AK3, CEACAM5, NMI, TYMP, PSMB2, UQCRB,
ENO2, JUN, THBS1, CLEC4D, TULP3, ALOX5, SOX2, KIF16B, KRT8, SLCO3A1, SENP3, NPTX2, SDC2, ALCAM, CFTR, MAGEA3, RAC3, YAP1, LGALS7, ECT2, DNMT3B, RALA, CD4, FUT8, PYY,
SMURF1, CHEK1, ASAP2, HDAC2, ERBB3, VHL, H3-7, EBAG9, CPEB4, TIPIN, ANXA1, MIRLET7D, CUZD1, CBX4, H3-3B, H3-3A, IGF2, TIMP1, FGF2, ARID4B, ARTN, ABCC1, HTATIP2, ENO1, BCL2L1,
EPHA5, ABCC5, PDSS1, ECH1, ABCC3, PPY, SSPN, CSF2, PTHLH, RPL6, SNIP1, CCN5, WNT7B, TGFBR1, HEY1, ALPG, FASN, TBX1, CAV1, NANOG, ABL2, SSX4, SSX4B, CAP1, KLF4,
SESN1, GABRP, PARP1, GATA6, MYO10, PDIA2, CLDN1, PSMC3, ALPP, ALPL, ADAM15, CELA1, TMPRSS4, NGF, OTOA, PLOD3, HIF1A, CX3CL1, GADD45GIP1, ING5, HTR1E, PIM3, RNASE1, IFNA1, AMBRA1,
MAPK3, CELA3B, DESI2, EIF4EBP1, TNF, NOTCH2, SLC28A3, XRCC1, KISS1, NOTCH2NLA, USP11, TYMS, BTF3, HIPK1, PFDN5, GPC1, RPN2, MIR31, MIR222, SMAD3, ILK, ARID1A, MUC7, AK6, NRP2,
PTCH1, MBOAT2, ODC1, HBEGF, CD40, DES, GDF15, CD101, ZNF415, SIN3B, CTAG2, RPS9, DOHH, ABO, MAP3K2, NALF2, SHF, LIN28B, SULF1, ST3GAL4, NALCN, SH3GLB1, CCND2, ACTN4, PGRMC1,
HMGB2, HHIP, MMS19, IRAG1, WNK2, EPHA7, TJP2, HEATR6, ADAM8, CHRNA4, NCK2, EPHA3, MSH2, FLT1, RUNX3, NTF4, DNAJA1, THOC1, MSLNL, MLKL, PRDX4, TTL, ROBO1, ADAM17, PTMS,
NKX1-1, IL1R1, EDIL3, PDCD4, AKR1B10, AGTR1, NONO, RALGDS, CCND3, FGFR1, EPHA1, HBA1, FGF7, MAP3K10, MKNK2, ANXA5, SIRT1, EIF3F, BCL10, MMP21, DNMT1, SPAM1, MARVELD2, EYA2, CIB2,
CTSL, PAGE5, MIR192, NTN1, CHRDL2, PAK1, ABCC10, ACIN1, CIZ1, PENK, MMP1, SYCP1, HBA2, MAST4, AZGP1, S100A8, NACC1, EXO1, CXCR4, TAP1, MAP3K14, CTSB, ARID2, ABCC4, HNRNPF,
XRCC2, TPX2, MUC17, AREG, SPOCK1, RPS6KB1, ERCC1, CCL20, FOXE1, SERPINB2, RNASEH2A, VEGFD, SSBP1, FCGBP, TRAP1, CD9, SLC28A2, INSR, MIR145, ATRX, F3, ESRP1, RDX, KDM2B, ARHGEF10,
GFPT1, CLEC4A, CST6, FOXM1, CDK4, ASNS, CRABP2, DECR1, COL6A3, EEF1D, KRT18, CD68, TFF2, PPIA, LOXL2, GADD45A, LYPD3, EPHA4, LAMC2, BCAS1, TRIM33, IAPP, PRKD1, APOC1, MAPK8IP1,
EFEMP1, PRRX1, ONECUT1, KIF20A, BCL2L11, RELA, RBBP6, KITLG, UGT8, TNFRSF10A, STRC, STRCP1, CREB3L4, FASLG, EXOC2, RALBP1, ADRA1D, LUZP4, CRP, ZP4, SCTR, MKI67, GLRX, CGB7, CGB5,
CGB3, CGB8, CHGB, IFNA21, IFNA17, KMT2A, CEL, PLA2G6, TXN, ISL1, F2RL1, CALB2, KRT5, PAX8, GPC3, IFNA2, RET, PDYN, PLA2G1B, DUSP6, GLYAT, USP22, SLC22A11, PIK3CA, E2F8,
DLL4, PCBP1, MAGEA6, FOXL1, CTDSPL, CCL2, WASL, FERMT2, TNFRSF10D, MTA2, MAL2, EREG, DAXX, DPYSL3, MUC13, PHLPP2, SPARCL1, CRK, MNX1, ASAP1, NCAM1, KRT17, CBX7, PRELP, VNN1,
PPP2R2A, RAP2A, LTBP4, HNF1B, RRAS2, CTSZ, ICMT, TMPRSS3, MSH6, RPS6, EFNA3, HOXB3, PXN, HOXB1, TEAD2, BMAL1, CTBP2, MVP, DSTN, CALCA, REG1A, PLXNB1, PLSCR1, HNRNPA2B1, FOXA1,
CALU, PTTG1, RXRA, FXYD3, UNC5C, EEF2K, TNFRSF10C, HMGB1, CCAR2, LDHA, IGF2BP3, MSX2, ROBO4, PLIN3, VAV1, PEBP1, TTK
